Disease: autosomal dominant woolly hair
Species: Xenopus tropicalis
Database: Alliance of Genome Resources disease annotations
Description: A familial woolly hair syndrome that has material basis in heterozygous mutation in the KRT74 gene on chromosome 12q13.13.
Identifier: DOID:0111573
Synonyms: ADWH
Parent terms: is a autosomal dominant disease; is a familial woolly hair syndrome
Evidence codes: IEA electronic annotation

Associated genes (3):
- krt78 (keratin 78, gene 1): implicated via orthology, IEA based on KRT74 (Hsa)
- krt78.2 (keratin 78, gene 2): implicated via orthology, IEA based on KRT74 (Hsa)
- krt78.4 (keratin 78, gene 4): implicated via orthology, IEA based on KRT74 (Hsa)
